Organism: Xenopus tropicalis
Source: Gene Ontology annotations
Aspect: molecular function
Evidence codes: IEA electronic annotation

Genes annotated directly (1):
- dus4l: enables, IEA

GO term: tRNA-dihydrouridine20a synthase activity
Catalysis of the reaction: a 5,6-dihydrouracil20a in tRNA + NAD(P) = H+ + a uracil20a in tRNA + NAD(P)H.
Identifier: GO:0102266
Parent terms: is a tRNA dihydrouridine synthase activity
